Disease: basal ganglia cerebrovascular disease
Species: Rattus norvegicus
Database: Alliance of Genome Resources disease annotations
Description: A pathological condition caused by impaired blood flow in the basal regions of cerebral hemispheres (BASAL GANGLIA), such as INFARCTION; HEMORRHAGE; or ISCHEMIA in vessels of this brain region including the lateral lenticulostriate arteries. Primary clinical manifestations include involuntary movements (DYSKINESIAS) and muscle weakness (HEMIPARESIS).
Identifier: DOID:10991
Synonyms: Basal Ganglia Vascular Disease; basal ganglia vascular diseases; Lenticulostriate Vascular Disease; Lenticulostriate Vascular Diseases; Lenticulostriate Vasculopathies; Lenticulostriate Vasculopathy
Parent terms: is a cerebrovascular disease; is a basal ganglia disease
Evidence codes: IEA electronic annotation

Associated genes (1):
- Gsn (gelsolin): marker via orthology, IEA based on GSN (Hsa)
